# regulation of bicoid mRNA localization

Organism: Drosophila melanogaster
Source: Gene Ontology annotations
Aspect: biological process
Evidence codes: IMP mutant phenotype

Any process that modulates the frequency, rate or extent of the process in which bicoid mRNA is transported to, or maintained in, a specific location.

Genes annotated directly (2):
- cnc (cap-n-collar): involved in, IMP PMID:11518508
- Pka-C1 (Protein kinase, cAMP-dependent, catalytic subunit 1): involved in, IMP PMID:7528157

Identifier: GO:0008359
Synonyms: regulation of bicoid mRNA localisation
Parent terms: is a regulation of intracellular mRNA localization
Regulates: regulates bicoid mRNA localization
